Organism: Caenorhabditis elegans
Source: Gene Ontology annotations
Aspect: biological process
Evidence codes: IBA biological aspect of ancestor

Genes annotated directly (2):
- ndx-2 (Putative nudix hydrolase 2): involved in, IBA
- C50F4.16 (Uridine diphosphate glucose pyrophosphatase NUDT14): involved in, IBA

Further genes annotated to more specific terms (244):
Y71H2AM.6, hint-1, upp-1, daf-22, dlg-1, gcy-12, hxk-2, R04F11.2, gcy-37, gpd-4, nadk-1, gcy-6, gpdh-3, Y48B6A.13, F08F8.7, gcy-13, gcy-35, suca-1, gcy-36, ZK673.2, ndx-8, C29F7.3, acs-17, F32D8.13, guk-1,
F54D5.7, ntfc-1, unc-32, gcy-23, figl-1, F13E6.2, ZK643.2, pps-1, sqv-1, gcy-31, F57F4.1, T25B9.9, gna-1, argk-1, prps-1, Y82E9BR.3, gpd-1, pdha-1, gcy-33, fitm-2, dtmk-1, Y92H12BL.5, acy-4, slc-25A18.1, dcs-1,
mlcd-1, uggt-2, ppcd-1, paic-1, gcy-7, acly-2, cyc-1, F17C8.9, kynu-1, gfat-1, asb-1, magi-1, pod-2, gcy-28, dlat-1, ntp-1, gspd-1, aldo-2, bus-5, asg-1, C50D2.7, gna-2, gmd-2, pyr-1, nmat-2,
idh-1, Y87G2A.2, pfk-1.1, pgm-3, uggt-1, pnp-1, sqv-4, rml-1, adsl-1, rpia-1, ger-1, gcy-8, tpi-1, gfat-2, atp-4, hpo-18, tir-1, gcy-19, K03H1.13, gars-1, F38B6.4, idh-2, apy-1, tyms-1, B0001.4,
gcy-25, W04G3.5, gpd-3, acy-3, D2021.4, ndx-4, atp-2, atp-1, gcy-3, dhs-28, vha-13, C17C3.3, T07D3.9, mdh-1, parg-1, gcy-17, D1005.2, Y50E8A.6, adk-1, sucg-1, mig-23, pyk-1, tald-1, F58F12.1, pgk-1,
pnk-1, F52B11.2, nnt-1, haao-1, ndx-3, atp-6, R12E2.11, atp-5, vha-10, nmat-1, atic-1, pfk-1.2, slc-25A18.2, atp-3, pde-2, ndk-1, gcy-32, Y65B4A.8, gcy-18, hmgs-1, ampd-1, let-754, C31H5.6, T22D1.3, C37H5.13,
gpi-1, mmcm-1, ctps-1, pdhb-1, asg-2, mvk-1, gcy-29, acs-19, Y69A2AR.18, vha-12, kmo-1, gcy-27, R53.4, gcy-20, sqv-6, parg-2, ppat-1, gcy-22, asb-2, ndx-9, fard-1, T26E3.7, spe-5, T05G5.5, tag-335,
gcy-1, acy-2, enol-1, R107.2, gmpr-1, odr-1, R05D3.6, uda-1, acy-1, F38E11.6, K02F3.2, T05E7.1, Y57G11C.3, hprt-1, aldo-1, gcy-4, sahd-1, C17C3.1, C05C8.7, C26D10.4, hxk-3, ZK632.4, flad-1, bre-1, hap-1,
aprt-1, adss-1, F38B2.4, W03D8.8, gcy-11, gmps-1, acs-4, gcy-21, gcy-15, F25E2.3, daf-11, T28F3.5, pnk-4, umps-1, gcy-14, exc-12, K05B2.4, gcy-9, qns-1, rfk-1, gcy-5, thk-1, pde-4, let-268, nth-1,
nprt-1, T22B7.7, mce-1, gcy-34, T03F6.3, cox-5B, ZC262.5, F40F8.1, dlat-2, pyk-2, ipgm-1, nadk-2, dhod-1, gpd-2, acly-1, pfas-1, hmgr-1, hxk-1, F19B6.1

GO term: nucleoside phosphate metabolic process
The chemical reactions and pathways involving any phosphorylated nucleoside.
Identifier: GO:0006753
Synonyms: nucleoside phosphate metabolism
Parent terms: is a organophosphate metabolic process; is a nucleobase-containing small molecule metabolic process
Child terms with annotated genes: acyl-CoA metabolic process (38); nucleotide metabolic process (173); nucleoside monophosphate metabolic process (33); nucleoside diphosphate metabolic process (33); purine nucleoside triphosphate metabolic process (57); pyrimidine nucleoside triphosphate metabolic process (8); nucleotide-sugar metabolic process (26); coenzyme A metabolic process (9); nucleoside bisphosphate metabolic process (1); nucleoside phosphate catabolic process (40); nucleoside phosphate biosynthetic process (144)
